# chemical response variant WBPhenotype:0000523

Organism: Caenorhabditis elegans
Source: WormEnrichr library RNAi Phenotypes WormBase 2018
Set type: genes associated with a phenotype

Genes (20):
aak-2, kat-1, acox-1.6, try-15, sknr-1, cep-1, sta-2, F54D5.7, skn-1, mek-1, nhr-49, F54D5.24, acdh-7, dhc-1, F54D5.15, lat-1, pmp-1, hadb-1, acdh-10, pmp-2
